Gene list: SNU1105
Species: Homo sapiens
Database: Harmonizome dataset CCLE Cell Line Gene Expression Profiles
Description: cell line derived from central_nervous_system (Cancer Cell Line Encyclopedia)
Set type: cell line
Association: gene-cell line associations by differential expression of gene across cell lines
Measurement: gene expression by microarray

High expression (124):
MAP7D1, SPOCD1, ROS1, SLC24A2, GOPC, COL10A1, ADAM12, C5orf46, ARHGAP31, WFDC6, RASD2, DACT1, IL36B, SCG5, KALRN, ITGA5, RCAN1, SFRP2, NXPH3, SYNC, CSMD2, CLDND1, CALU, PROKR2, KCTD4,
IFFO2, LINC00317, MAP4, FLNC, TNIP3, TAB2, PLXNA4, PANX3, ZNF281, BEND2, CHST3, RFPL3, PRICKLE2, TENM2, PPP1R12A, PODNL1, ATG9A, PLPP4, GLIS1, VAMP3, TRAV12-2, IL11, HYCC1, LINC00410, MAP1A,
RARB, HTR3B, NRP2, APBA1, DRP2, STAC, NCAPG2, NFASC, FKBP7, CFAP157, ZMIZ1, HMGXB3, PRSS55, TPST1, COL5A1, ANKRD52, ATP6V0E1, MYH9, E2F7, PDE1C, CDH4, MEG3, ACOX3, MEGF6, MN1,
GRIA3, FBXO32, FOLR3, SAMTOR, ANGPT1, LMOD3, PID1, C1orf94, UAP1L1, SLC35G3, TPM4, OTOGL, DIXDC1, ACTR3, IER5L, GCNT1, UCMA, LALBA, TAS2R16, PTN, NTNG1, AGPAT4, C5orf47, LIMK1, ACTN1,
RUSC2, BACE1, TMEM237, LINC01963, TMEM248, RAB11FIP5, TLCD3A, FOXD1, FLNA, ANGPTL2, DCBLD1, PDCD1LG2, PCDHB4, EPYC, KIRREL3, MYL1, CNN1, DRD2, CCL26, FBLIM1, TMC2, IL13RA2, NDST1, RTL3

Low expression (210):
GCNT4, DCLK3, ADAD1, GABRA6, PCAT4, KLRC4, GZMA, NFXL1, MGC16275, SPTSSA, PRELID3B, SEMA6C, DNAH2, LRFN5, UPK1B, HEXA-AS1, ANP32CP, LOC100130987, MROH9, PAX5, ZMYND15, REM2, MUS81, ATP1A3, HP,
CCL16, KISS1R, ESRRA, BOLL, TMEM170A, SLC6A1, CRYBA1, TM7SF2, TRAV25, GJA8, RGN, TMEM33, B3GNT2, FAM167B, MYH4, LINC00324, SNHG8, LRRC73, IL13, IGLV6-57, OCIAD1, ATAD1, PSMA6, RALGAPA1, SLC10A7,
SNORA25, CDH15, ZNF696, RADIL, UGT2A3, CPEB3, HAUS4, EDARADD, PRLH, NDUFAF7, EAPP, SNCB, SDR39U1, SLC48A1, OR51E2, COX4I2, HDDC3, TUBGCP5, GYPE, RASAL3, SYNGR2, HMGA1P4, FAM163A, ACOT6, BNC1,
FHL5, FAM9B, SPIDR, BKGD, BLTP3A, MTPAP, FYCO1, PDS5A, GTPBP4, SLC5A11, ITGA2B, TSFM, RTN4RL1, SOX8, FAM81A, COL28A1, RPL22L1, ZNF483, RBM17, MROH6, LPAR3, ACTA1, BLNK, SUCNR1, PRORP,
GUF1, DNMT3A, USP44, GAREM2, CYBB, EDAR, LIPE, ARL5B, NGDN, LOC100272217, SLC67A2, VENTXP1, ADGRL1, PRG2, SYT4, PTEN, MYL11, CAPN12, DNASE1L3, OR2W1, IDI1, TH, GUCY2C, C10orf55, PTER,
FKBP6, AGO2, WFDC5, MIF4GD, GPR61, CXXC4, BBC3, PSME1, MAP4K2, CATSPER2, CRYBB3, MUC15, PPA1, FCHO1, NPM3, TMCO6, GRAP2, ERP29, NMRK2, SEMA6A, ADGRE3, TRAV26-2, PNP, AFTPH, KIN,
RAB3C, THAP11, IL2RB, TNFSF8, RAB17, F9, KCNS2, GAS7, TTC23L, LDHD, NACA4P, RPL4, NOS2, VRK2, VPS72, RPS19, GALT, LOC389906, TBX4, RPS6KL1, PTRHD1, RMND5A, RPP38, POLR3E, ACKR5,
HHLA2, TTC5, WNT7A, NRSN1, RPS11, GABRR1, PNPLA4, LOC100507391, CRACDL, LINC00589, ALKBH2, HAND2, DCDC1, OR3A2, BTN1A1, RNF31, ECI1, CCL25, FRG1, SPACA4, TYMSOS, DMTN, NHLH1, LOC284798, KLHL25,
USP6NL, TIFAB, NSUN6, LARP1B, MRPL16, H2AC16, RMND5B, MRI1, YME1L1, SCN7A
